DNA repair (GO:0006281)
Caenorhabditis elegans, WormEnrichr library Coexpression Predicted GO Biological Process 2018

Set type: genes predicted for the term from their co-expression with genes already linked to it

Genes (59):
- him-1 (Structural maintenance of chromosomes protein 1)
- nasp-2 (Tetratricopeptide SHNi-TPR domain-containing protein)
- rod-1 (Kinetochore-associated protein rod-1)
- isw-1 (Chromatin-remodeling complex ATPase chain isw-1)
- glp-1 (glp-1/Notch intracellular domain)
- hsr-9 (Protein hsr-9)
- rad-51 (DNA repair protein RAD51 homolog)
- orc-1 (Origin recognition complex subunit 1)
- mcm-10 (Protein MCM10 homolog)
- K12D12.5 (RNase H domain-containing protein)
- nop-1 (Pseudocleavage protein nop-1)
- gld-3 (Defective in germ line development protein 3)
- msh-2 (DNA mismatch repair proteins mutS family domain-containing protein)
- rga-3 (Rho-GAP domain-containing protein)
- spd-5 (Spindle-defective protein 5)
- athp-2 (Bromodomain adjacent to zinc finger domain protein 1A)
- npp-21 (TPR_MLP1_2 domain-containing protein)
- snpc-1.2 (SNAPc (Small Nuclear RNA Activating Complex) homolog)
- msh-6 (DNA mismatch repair protein)
- htp-3 (HORMA domain-containing protein)
- ari-1.4 (Ariadne domain-containing protein;RBR-type E3 ubiquitin transferase)
- klp-19 (Kinesin-like protein klp-19)
- npp-10 (Nuclear pore complex protein Nup98)
- F56D2.2 (RBR-type E3 ubiquitin transferase)
- mre-11 (Double-strand break repair protein mre-11)
- gon-4 (GON-4-like protein)
- tim-1 (Protein timeless homolog)
- dscc-1 (Sister chromatid cohesion protein DCC1)
- pole-1 (DNA polymerase epsilon catalytic subunit)
- aspm-1 (Calponin-homology (CH) domain-containing protein)
- cku-70 (Ku domain-containing protein)
- sep-1 (Separin homolog sep-1)
- hcp-4 (HoloCentric chromosome binding Protein)
- plk-1 (Serine/threonine-protein kinase plk-1)
- sun-1 (Sun domain-containing protein 1)
- pold-1 (DNA polymerase delta catalytic subunit)
- wee-1.3 (Membrane-associated tyrosine- and threonine-specific cdc2-inhibitory kinase wee-1.3)
- cep-1 (Transcription factor cep-1)
- icp-1 (Inner centromere protein ARK-binding domain-containing protein)
- apc-1 (Anaphase-promoting complex subunit 1)
- scc-1 (Sister chromatid cohesion protein 1)
- dna-2 (DNA replication ATP-dependent helicase/nuclease DNA2)
- him-17 (High Incidence of Males (increased X chromosome loss))
- mes-4 (Histone-lysine N-methyltransferase mes-4)
- smc-4 (Structural maintenance of chromosomes protein 4)
- rcor-1 (REST corepressor rcor-1)
- smgl-2 (ATP-dependent RNA helicase DHX34)
- drsh-1 (Ribonuclease 3)
- hira-1 (Protein HIRA;Protein HIRA-like C-terminal domain-containing protein)
- lex-1 (Tat-binding homolog 7)
- mut-7 (Exonuclease mut-7)
- nos-1 (Nanos-type domain-containing protein)
- eri-1 (3'-5' exonuclease eri-1)
- pash-1 (DRBM domain-containing protein)
- npp-15 (Nuclear pore complex protein 15)
- polq-1 (DNA polymerase theta)
- sin-3 (Paired amphipathic helix protein sin-3)
- rtel-1 (Regulator of telomere elongation helicase 1 homolog)
- nmy-2 (Myosin-11)
